microRNA set: basal plasma membrane (GO:0009925)
Species: Mus musculus
Database: miEAA, GO Annotations indirect mature

microRNAs (146):
mmu-let-7b-5p, mmu-miR-106a-5p, mmu-miR-10a-5p, mmu-miR-10b-5p, mmu-miR-1195, mmu-miR-1199-5p, mmu-miR-122-5p, mmu-miR-124-3p, mmu-miR-1251-5p, mmu-miR-129-1-3p, mmu-miR-129-2-3p, mmu-miR-129-5p, mmu-miR-133a-3p, mmu-miR-136-5p, mmu-miR-141-3p, mmu-miR-146a-3p, mmu-miR-147-3p, mmu-miR-148a-3p, mmu-miR-149-5p, mmu-miR-150-5p, mmu-miR-15a-5p, mmu-miR-17-5p, mmu-miR-181a-5p, mmu-miR-1892, mmu-miR-1896,
mmu-miR-1933-3p, mmu-miR-1942, mmu-miR-1954, mmu-miR-1958, mmu-miR-1971, mmu-miR-1981-5p, mmu-miR-19b-3p, mmu-miR-200a-3p, mmu-miR-203-3p, mmu-miR-20a-5p, mmu-miR-210-3p, mmu-miR-22-3p, mmu-miR-223-3p, mmu-miR-24-3p, mmu-miR-26a-5p, mmu-miR-26b-5p, mmu-miR-290a-5p, mmu-miR-292a-5p, mmu-miR-296-5p, mmu-miR-297a-5p, mmu-miR-297b-5p, mmu-miR-297c-5p, mmu-miR-298-5p, mmu-miR-29a-3p, mmu-miR-29b-3p,
mmu-miR-29c-3p, mmu-miR-301b-3p, mmu-miR-3064-5p, mmu-miR-3073a-3p, mmu-miR-3082-5p, mmu-miR-3083-5p, mmu-miR-3085-3p, mmu-miR-3087-3p, mmu-miR-3088-3p, mmu-miR-3089-5p, mmu-miR-3093-5p, mmu-miR-3094-5p, mmu-miR-30a-5p, mmu-miR-30b-5p, mmu-miR-30c-5p, mmu-miR-30d-5p, mmu-miR-30e-5p, mmu-miR-3102-3p, mmu-miR-3110-5p, mmu-miR-320-3p, mmu-miR-324-3p, mmu-miR-329-3p, mmu-miR-335-3p, mmu-miR-339-5p, mmu-miR-340-5p,
mmu-miR-342-3p, mmu-miR-344d-3p, mmu-miR-344e-3p, mmu-miR-344f-3p, mmu-miR-3470b, mmu-miR-3473b, mmu-miR-3473d, mmu-miR-34b-5p, mmu-miR-362-3p, mmu-miR-362-5p, mmu-miR-363-5p, mmu-miR-369-3p, mmu-miR-370-3p, mmu-miR-374b-5p, mmu-miR-374c-5p, mmu-miR-377-3p, mmu-miR-384-3p, mmu-miR-384-5p, mmu-miR-409-5p, mmu-miR-410-3p, mmu-miR-425-5p, mmu-miR-431-5p, mmu-miR-433-3p, mmu-miR-466d-5p, mmu-miR-466f,
mmu-miR-466f-3p, mmu-miR-466f-5p, mmu-miR-466h-5p, mmu-miR-466i-3p, mmu-miR-466i-5p, mmu-miR-466j, mmu-miR-466k, mmu-miR-466l-5p, mmu-miR-466m-3p, mmu-miR-466m-5p, mmu-miR-466n-5p, mmu-miR-466o-3p, mmu-miR-467e-5p, mmu-miR-467h, mmu-miR-5098, mmu-miR-5101, mmu-miR-511-3p, mmu-miR-5120, mmu-miR-5125, mmu-miR-5127, mmu-miR-539-5p, mmu-miR-541-5p, mmu-miR-547-3p, mmu-miR-568, mmu-miR-654-3p,
mmu-miR-664-3p, mmu-miR-665-3p, mmu-miR-666-3p, mmu-miR-669e-5p, mmu-miR-669m-5p, mmu-miR-669n, mmu-miR-674-5p, mmu-miR-677-5p, mmu-miR-692, mmu-miR-694, mmu-miR-698-3p, mmu-miR-703, mmu-miR-706, mmu-miR-709, mmu-miR-758-3p, mmu-miR-7b-5p, mmu-miR-802-5p, mmu-miR-804, mmu-miR-876-5p, mmu-miR-9-5p, mmu-miR-93-5p
